Gene list: RD
Species: Homo sapiens
Database: Harmonizome dataset DepMap CRISPR Gene Dependency
Link: https://depmap.org/portal/cell_line/ACH-000169
Set type: cell line
Association: gene-cell line associations by sensitivity of cell line to gene knockdown
Measurement: relative cell proliferation

Genes (314):
PAX7, CREB5, ATG7, RNF141, C7orf25, ATG10, MYOD1, GTPBP1, PITX3, ATG3, POC1B, ZNF350, GTPBP2, RNF216, HYLS1, WNT6, ATG16L1, PTPN9, IFIT2, DAOA, EBF3, TRIM25, PELI1, SAMD9L, EPG5,
SELENOI, HILPDA, SREBF2, PDZD8, IRS1, OR6X1, USP14, EDA, H2BC14, AKAP9, H2BC1, AP5Z1, MAP3K20, GPR26, TMOD3, TREX1, CUZD1, DIAPH3, CEP120, LMO4, PTPRCAP, WSB2, CEP152, ZFYVE27, ARHGAP1,
SBNO2, ZNF680, TMEM106A, SIRT4, PCYT2, TMSB15A, GAS2, OR6B1, ATPAF2, PPP1R35, SUSD4, ETV1, NRAS, MTCH2, SCAF4, EEF1AKMT2, H2BC10, GPR146, SIX1, SPDYE4, FAM216A, AKIP1, CCDC90B, WFDC2, PUM1,
OR52E2, SLC25A18, CTBP2, ATXN1L, LAP3, CYP3A4, KPNA6, ZNF544, PLAG1, HASPIN, HEPACAM2, GSTM4, CYP2W1, EIPR1, OR4F6, WIPI2, HSP90AB1, ZNF367, PLPP1, ENDOG, SNAI2, TUSC2, RHOT2, RAF1, UCN2,
P2RX7, SIX6, MIDN, LAIR1, DNAJC13, ADAM15, ZNF280A, DHRS7C, SH3PXD2A, OR5T2, MDP1, SLIRP, BCL9, STAM, NPC2, S100A14, SKI, GTF2I, LAMTOR1, LCN10, LCOR, FOXN3, FREY1, ERP29, TCEAL9,
PGRMC2, CARTPT, IL9, B4GALT5, VPS36, ZFYVE28, SRL, SELENOO, BHLHE23, ARL8B, TTLL9, KRTAP10-8, PIF1, ZIC1, TEX13B, ZSCAN20, PPP2R5C, BNIP3, SYT5, OSR2, CYSTM1, CRAMP1, CBARP, UBAC1, NPW,
SLF2, CCKBR, DNAJC19, ANKRD11, HCRT, SNX8, S100A1, DMAC1, MTO1, TBC1D13, TRPC6, MBD2, NBPF3, TMEM234, RPS6KA3, RND1, TRIM11, MTFR1, ELK1, TLK1, CDSN, TOMM20L, RB1CC1, TOMM70, RABL3,
SYDE1, CPA4, P4HTM, KIFC2, ZNF688, ALOX15, SWI5, OR52J3, FAM76A, JAG1, CCDC142, ATP2B1, MLH1, ATG101, PACS2, EMC8, AQP12B, OR1M1, MAP3K12, HLA-DQA2, SGO2, MICA, BLOC1S3, RTN4IP1, PLAAT2,
ZMYND11, STT3A, NR6A1, ABTB1, ZDHHC12, SCN4B, IL26, GPR143, ZEB2, HIBCH, RSAD2, SRD5A3, MIX23, IQCF3, WIPF2, TRIM28, TBC1D17, IL17RC, NUBPL, CEP85, CLDN12, LDB1, EMC2, YIPF1, CEACAM6,
BHLHA15, DMAC2L, FLII, DISC1, SYCE1, PRDX3, SOX11, GJA4, ZYG11A, DDX53, SNX29, PDE6G, PDSS1, TUBB3, PPP2CB, DMWD, MED13L, TMC6, IQCF2, CYB5B, MARCHF7, DAB1, OGA, KANK3, DRG1,
KCTD9, HSP90AA1, TBC1D31, KIF20B, PTGES, VPS53, UTP14A, AFM, SMCO4, VGLL2, MED15, H2AC1, OR5I1, AP4S1, MARF1, PSMD9, BTG1, HSD17B12, GOLGA7B, HCN2, MUC4, FBXL15, GAB4, RLIM, TANGO2,
DOLK, EEF1D, ASS1, CYP4F11, KIF6, PIP4K2C, COQ3, ST3GAL5, MRPL22, MMGT1, UPF3B, TEX36, PPP1R3G, XIRP2, CLDN4, CHD8, AURKAIP1, C15orf61, CLEC18A, AP3B1, CD3D, H2BC3, SPMIP10, HOXB8, OR2S2,
NME6, MRPL19, ARID3C, MUC15, INA, METTL26, DDX43, SLC49A4, STAT3, TMEM126B, HOXD12, C19orf25, OR51I2, MYT1L
